# GO0043220 schmidt lanterman incisure

Organism: Homo sapiens
Source: miEAA, miRWalk GO mature

microRNAs (45):
- hsa-miR-26b-5p
- hsa-miR-19b-3p
- hsa-miR-9-5p
- hsa-miR-519d-3p
- hsa-miR-20a-5p
- hsa-miR-103a-3p
- hsa-miR-23b-3p
- hsa-miR-193b-3p
- hsa-miR-106b-5p
- hsa-miR-18a-5p
- hsa-miR-107
- hsa-miR-181b-5p
- hsa-miR-221-3p
- hsa-miR-505-5p
- hsa-miR-130b-3p
- hsa-miR-29b-3p
- hsa-miR-144-3p
- hsa-miR-23a-3p
- hsa-miR-217-5p
- hsa-miR-25-3p
- hsa-miR-519a-3p
- hsa-miR-375-3p
- hsa-miR-30c-5p
- hsa-miR-222-3p
- hsa-miR-141-3p
- hsa-miR-155-5p
- hsa-miR-214-3p
- hsa-miR-29a-3p
- hsa-mir-106b
- hsa-miR-7-5p
- hsa-miR-216a-5p
- hsa-miR-19a-3p
- hsa-miR-335-5p
- hsa-miR-138-5p
- hsa-miR-148a-3p
- hsa-miR-26a-5p
- hsa-miR-21-5p
- hsa-miR-17-5p
- hsa-miR-494-3p
- hsa-mir-106a
- hsa-miR-519c-3p
- hsa-miR-93-5p
- hsa-miR-22-3p
- hsa-miR-93-3p
- hsa-miR-192-5p
